Krueppel-associated box
Homo sapiens, Harmonizome dataset InterPro Predicted Protein Domain Annotations

Link: https://www.ebi.ac.uk/interpro/entry/IPR001909
Set type: protein domain
Association: protein-protein domain associations by sequence similarity to domain signatures
Measurement: association by computational motif search

Genes (359):
ZNF223, ZNF98, ZNF157, ZNF253, ZNF33B, ZNF540, SSX3, ZKSCAN4, ZNF624, ZNF677, ZFP28, ZNF354B, ZNF316, ZNF14, ZNF212, ZNF43, ZNF727, ZNF829, ZNF627, ZNF75A, ZNF99, ZNF418, ZFP92, ZNF180, ZNF845,
ZNF2, ZNF461, ZNF616, KRABD1, ZNF233, SSX5, ZNF283, ZNF20, ZNF726, ZNF347, ZFP82, ZNF658, ZKSCAN1, ZNF284, ZNF230, ZNF560, ZNF568, ZNF549, ZNF583, ZIM3, ZNF679, ZNF709, ZNF732, ZNF805, ZNF227,
ZNF519, ZNF446, ZNF91, ZNF132, ZNF285, ZNF17, ZNF836, ZNF169, ZNF26, ZNF555, ZNF534, ZNF605, ZNF500, ZNF599, ZNF496, ZNF235, ZNF426, ZNF546, ZNF615, ZNF354C, ZNF707, ZNF878, ZNF429, ZFP57, ZKSCAN8,
ZNF229, ZNF439, ZNF112, ZNF530, ZNF777, ZNF808, ZNF490, ZNF473, ZNF621, ZNF778, ZNF334, ZNF528, ZNF713, ZNF585B, ZNF442, ZNF141, ZNF195, ZNF543, ZNF394, ZSCAN20, ZNF684, ZSCAN32, ZNF700, ZNF215, ZNF772,
ZNF586, ZNF766, ZNF398, ZNF222, ZNF587B, ZIK1, ZNF479, ZFP90, ZNF37A, ZNF880, ZNF548, ZNF33A, ZNF695, ZNF816, ZNF564, SSX1, ZNF850, ZNF93, ZNF79, ZNF44, ZNF649, ZNF669, ZNF730, ZNF184, ZNF728,
ZNF573, ZNF302, ZNF41, ZFP1, ZNF681, ZNF747, ZNF785, ZNF671, ZNF585A, ZNF10, ZNF763, ZNF550, ZNF680, ZNF674, ZNF136, ZNF263, ZNF589, ZNF527, ZNF268, ZNF404, ZNF480, ZNF274, ZNF790, ZNF813, PRDM9,
ZNF420, ZNF226, ZIM2, ZNF584, ZKSCAN5, ZNF30, ZNF34, ZNF780A, ZNF571, ZNF425, ZNF626, ZNF57, ZNF718, ZNF431, ZNF100, ZNF350, ZNF596, ZNF45, ZNF485, ZNF264, ZNF324B, ZNF862, ZNF197, ZNF557, ZNF205,
ZNF182, ZNF716, ZNF441, ZNF714, ZNF514, ZNF471, ZNF620, ZNF735, ZNF852, ZNF286A, ZNF436, ZNF562, ZFP30, ZNF343, SSX4B, ZNF547, ZNF510, ZNF558, ZNF552, ZNF792, ZNF736, ZNF614, ZNF74, ZNF846, ZNF765,
ZNF492, ZNF440, ZNF780B, ZNF566, ZNF25, ZNF8, ZNF793, ZNF682, ZNF460, ZNF211, ZFP69, ZNF578, KRABD2, ZNF135, ZNF667, KRABD4, POGK, ZNF124, ZNF737, ZNF567, ZNF551, ZNF333, ZSCAN25, ZNF267, ZNF786,
ZNF662, ZNF213, ZNF607, ZNF90, ZNF273, ZNF181, ZFP69B, ZNF256, ZNF443, ZNF175, ZNF324, ZNF641, ZNF875, KRABD5, ZNF140, ZNF417, ZNF19, ZNF675, ZNF483, ZNF23, ZNF155, ZNF705D, ZNF69, ZNF559, ZNF597,
ZNF823, ZNF556, ZNF433, PRDM7, ZNF791, ZNF92, ZNF705G, ZNF311, SSX2, SSX7, ZNF611, ZNF484, ZNF416, ZNF383, ZNF789, ZNF544, ZNF419, ZNF699, ZNF529, ZNF670, ZNF630, ZNF331, ZNF701, ZNF225, ZNF304,
ZNF486, ZNF676, ZNF891, ZNF208, ZNF470, ZNF317, ZNF565, ZNF18, ZNF844, ZNF582, ZNF761, ZNF282, ZNF506, ZNF432, ZNF577, ZNF248, ZNF613, ZNF160, ZNF689, ZNF799, ZNF250, ZNF77, ZNF28, ZNF782, ZKSCAN2,
ZKSCAN3, ZNF320, ZNF154, ZNF812P, ZNF561, ZNF570, ZNF554, ZNF221, ZNF688, ZNF84, ZNF75D, ZNF610, ZNF606, ZNF254, ZNF81, ZNF224, ZNF354A, ZFP37, ZNF563, ZNF517, ZNF445, ZKSCAN7, ZNF266, ZNF251, ZNF257,
ZNF101, ZNF454, ZNF287, ZNF133, ZNF3, ZNF189, ZNF749, ZNF430, ZNF814, ZNF569, ZNF773, ZNF764, ZFP14, ZNF729, ZNF85, ZNF214, ZNF234, ZNF202, ZNF705A, ZNF746, RBAK, ZNF7, ZNF468, ZNF114, ZNF587,
ZNF559-ZNF177, ZNF776, ZNF12, ZNF382, ZNF860, ZNF879, ZNF337, ZNF783, ZNF300
